neutral, basic amino acid:sodium:chloride symporter activity
Macaca mulatta, Gene Ontology annotations

Enables the transfer of a solute or solutes from one side of a membrane to the other according to the reaction: neutral/basic amino acid(out) + Na+(out) + Cl-(out) = neutral/basic amino acid(in) + Na+(in) + Cl-(in).

Identifier: GO:0015374
Parent terms: is a amino acid:sodium symporter activity
Aspect: molecular function
Evidence codes: IBA biological aspect of ancestor; IEA electronic annotation

Genes annotated directly (1):
- SLC6A14 (solute carrier family 6 member 14): enables, IBA; IEA
